Organism: Homo sapiens
Source: Human Phenotype Ontology gene annotations

Genes with this phenotype in their diseases (6):
- COL25A1 (collagen type XXV alpha 1 chain): Congenital fibrosis of extraocular muscles (ORPHA:45358, frequent)
- KIF21A (kinesin family member 21A): Congenital fibrosis of extraocular muscles (ORPHA:45358, frequent)
- PHOX2A (paired like homeobox 2A): Congenital fibrosis of extraocular muscles (ORPHA:45358, frequent)
- TUBA1A (tubulin alpha 1a): Congenital fibrosis of extraocular muscles (ORPHA:45358, frequent)
- TUBB2B (tubulin beta 2B class IIb): Congenital fibrosis of extraocular muscles (ORPHA:45358, frequent)
- TUBB3 (tubulin beta 3 class III): Congenital fibrosis of extraocular muscles (ORPHA:45358, frequent)

Phenotype: Abnormal pupil shape
A deviation from the normal circular shape of the pupil
Identifier: HP:0025309
Synonyms: Irregular pupil
Parent terms: is a Abnormal pupil morphology
